Gene list: clefts
Species: Homo sapiens
Database: Harmonizome dataset GeneRIF Biological Term Annotations
Set type: biological term
Association: gene-biological term associations from literature-supported statements describing functions of genes
Measurement: association by literature curation

Genes (34):
- ABCA4 (ATP binding cassette subfamily A member 4)
- ADH1C (alcohol dehydrogenase 1C (class I), gamma polypeptide)
- AXIN2 (axin 2)
- BMP4 (bone morphogenetic protein 4)
- CDH1 (cadherin 1)
- COL11A2 (collagen type XI alpha 2 chain)
- CRYAA (crystallin alpha A)
- CXCL12 (C-X-C motif chemokine ligand 12)
- CXCR4 (C-X-C motif chemokine receptor 4)
- EYA1 (EYA transcriptional coactivator and phosphatase 1)
- FOLR1 (folate receptor alpha)
- FOXE1 (forkhead box E1)
- GAD1 (glutamate decarboxylase 1)
- GLI3 (GLI family zinc finger 3)
- GSTT1 (glutathione S-transferase theta 1)
- HBB (hemoglobin subunit beta)
- IRF6 (interferon regulatory factor 6)
- MAFB (MAF bZIP transcription factor B)
- MSX1 (msh homeobox 1)
- MTHFR (methylenetetrahydrofolate reductase)
- NAT2 (N-acetyltransferase 2)
- NECTIN1 (nectin cell adhesion molecule 1)
- OFC1 (orofacial cleft 1)
- PDGFC (platelet derived growth factor C)
- SERPINA6 (serpin family A member 6)
- SLC6A4 (solute carrier family 6 member 4)
- SUMO1 (small ubiquitin like modifier 1)
- TGFA (transforming growth factor alpha)
- TGFB1 (transforming growth factor beta 1)
- TGFB3 (transforming growth factor beta 3)
- TP63 (tumor protein p63)
- TPH2 (tryptophan hydroxylase 2)
- WNT3 (Wnt family member 3)
- ZNF385B (zinc finger protein 385B)
